# GNF-PF-3792

Organism: Homo sapiens
Source: DGIdb

Targets (4):
- HSP90AA1 (heat shock protein 90 alpha family class A member 1): DTC
- IDH1 (isocitrate dehydrogenase (NADP(+)) 1): DTC
- NFE2L2 (NFE2 like bZIP transcription factor 2): DTC
- SMAD3 (SMAD family member 3): DTC
